Organism: Drosophila melanogaster
Source: TFLink, small-scale evidence

Targets (6):
- grim (grim): electrophoretic mobility shift assay [REDfly]; PMID 20965965, 31371379
- tant (tantalus): electrophoretic mobility shift assay [REDfly]; PMID 25835988, 20965965
- ct (cut): electrophoretic mobility shift assay [REDfly]; PMID 20965965, 22005458
- crb (crumbs): electrophoretic mobility shift assay [REDfly]; PMID 20965965, 26230388
- bab1 (bric a brac 1): DNase I footprinting,electrophoretic mobility shift assay [REDfly]; PMID 20965965, 18724934
- ems (empty spiracles): DNase I footprinting,electrophoretic mobility shift assay,experimental interaction detection,inferred by curator [ORegAnno,REDfly]; PMID 20965965, 23408901, 26578589, 9491376

Transcription factor: Abd-B (Abdominal B)
